Organism: Homo sapiens
Source: Human Reference Atlas ASCT+B tables
Organ: peripheral nervous system
References: Beveridge (2016)  https://doi.org/10.1111/joa.12436; https://doi.org/10.1111/joa.12436

Protein markers (1):
TH

Cell type: ovarian nerve plexus ganglion TH neuron, peripheral nervous system
Located in: ovarian nerve plexus sympathetic ganglion
